Compounds and their targets, Probes & Drugs
Organism: Homo sapiens
Each line gives the genes, then the name.

TERT (cellular pActivity 4.82) -> Petroselinic Acid
TERT (cellular pActivity 7.2) -> PD101480
TERT (inhibitor) -> Lividomycin A
TERT (inhibitor) -> Imetelstat
TERT (inhibitor) -> DEPULFAVIRINE
TERT (inhibitor; biochemical pActivity 7.03; cellular pActivity 6.55) -> BIBR1532
TERT (modulator) -> Epitalon
TESA (inhibitor; covalent) -> PD193183
TESK1 (inhibitor; biochemical pActivity 5.74); CDKL5 (inhibitor; biochemical pActivity 5.71) -> SB-737856
TESK1 (inhibitor; biochemical pActivity 5.75) -> GW659008
TESK1 (inhibitor; biochemical pActivity 5.82); MAPK14 (biochemical pActivity 5.08); SMC2 (inhibitor; biochemical pActivity 5.69) -> RO1153198-000
TESK1 (inhibitor; biochemical pActivity 6.05) -> GW608005X
TESK2 (inhibitor; biochemical pActivity 5.87) -> RO1151080-000
TET1 (cellular pActivity 5.02); TET2 (cellular pActivity 5.26); A085R (cellular pActivity 4.8) -> PD127748
TET2 (biochemical pActivity 4.14; cellular pActivity 4.14); TET1 (biochemical pActivity 4.48; cellular pActivity 4.48) -> Bobcat339
TET2 (biochemical pActivity 5.39); TET1 (cellular pActivity 5.94) -> TAT
TET2 (biochemical pActivity 5.47) -> ?-Hydroxyglutaric Acid
TET2 (cellular pActivity 4.95) -> DMOG
TFEB (biochemical pActivity 5.66); NFE2L2 (cellular pActivity 5.48) -> Curcumin analog C1
TFPI2 (biochemical pActivity 8.4); NPY4R (biochemical pActivity 8.62) -> NODULARIN
TFRC (agonist); FHUD (binding agent) -> Ferric cation
TGFBR1 (biochemical pActivity 4.52) -> SB 202474
TGFBR1 (biochemical pActivity 5.3); PDPK1 (biochemical pActivity 6.3) -> GSK2219329A
TGFBR1 (biochemical pActivity 5.45) -> PD182330
TGFBR1 (biochemical pActivity 5.88); THRB (biochemical pActivity 6.76) -> PD006652
TGFBR1 (biochemical pActivity 6.2); SRC (biochemical pActivity 4.89) -> TGF-βRI inhibitor 3
TGFBR1 (biochemical pActivity 6.24; cellular pActivity 6.15); ACVR1 (biochemical pActivity 8.05; cellular pActivity 7.26) -> M4K2149
TGFBR1 (biochemical pActivity 6.58) -> SB-431533
TGFBR1 (biochemical pActivity 6.7; cellular pActivity 6.8) -> TGF-βRI inhibitor 2
TGFBR1 (biochemical pActivity 6.94); NQO2 (inhibitor; biochemical pActivity 6.37) -> GW680338X
TGFBR1 (biochemical pActivity 7.1); ACVR1B (biochemical pActivity 7.05) -> US10030004, Compound 33
TGFBR1 (biochemical pActivity 7.33) -> SM 16
TGFBR1 (biochemical pActivity 7.5); CDC42BPG (inhibitor; biochemical pActivity 5.91); ATM (inhibitor; biochemical pActivity 6.67) -> GW682841X
TGFBR1 (biochemical pActivity 7.6; cellular pActivity 8.54); MAPK14 (biochemical pActivity 7.11) -> A 77-01
TGFBR1 (biochemical pActivity 7.92); RORC (biochemical pActivity 5.0); FFP (biochemical pActivity 4.25) -> A 83-01
TGFBR1 (biochemical pActivity 8.57; cellular pActivity 8.31); BMPR1A (biochemical pActivity 6.08); SMAD2 (biochemical pActivity 8.06) -> TP0427736
TGFBR1 (biochemical pActivity 8.6) -> R-268712
TGFBR1 (cellular pActivity 7.4) -> AZ12799734
TGFBR1 (inhibitor; biochemical pActivity 5.82); NQO2 (inhibitor; biochemical pActivity 5.97) -> GW599550X
TGFBR1 (inhibitor; biochemical pActivity 6.02); COX5A (inhibitor; biochemical pActivity 6.88); AGPS (inhibitor; biochemical pActivity 5.75) -> GW680975X
